# female genitalia development

Organism: Mus musculus
Source: miEAA, miRPathDB GO Biological process mature

microRNAs (1):
mmu-miR-211-5p
